Transcription factor: ZNF33B (zinc finger protein 33B)
Species: Homo sapiens
Database: ChEA3 tissue library, other lower GI
Content: genes co-expressed with the factor in samples of this tissue

Co-expressed genes (300):
ZNF33A, FNBP1L, ZFP62, MBTD1, BRWD3, ZNF12, PKN2, PAXBP1, IREB2, ZNF780B, NHLRC2, USP33, ZC3H11A, ZBTB44, CAPN7, SNX14, NSD3, N4BP2L2, UBE3A, RBM26, ZNF24, SMAD4, CASD1, UBA6, SPAST,
LEMD3, CCNT2, ZDHHC21, DDHD2, INTS6L, RASA2, RBM12B, PPM1A, MARCHF6, GPBP1, HNRNPU, SNX13, ZBTB41, STAG2, SOS1, BRAF, ZNF700, CEPT1, SENP6, UHRF2, AGPS, PUM2, PPP4R3A, ZNF711, MATR3,
DMTF1, SF3B1, FUBP1, CD46, MIER3, RCHY1, MFSD8, PPP4R3B, CPSF6, BCLAF1, FBXO3, C2CD5, ACVR2B, AGL, RCOR3, YTHDC2, PPIP5K2, KTN1, ALG10B, ZNF180, RGPD6, DDX17, PTAR1, TBL1XR1, ZDHHC17,
DCUN1D1, SCAF11, CH17-258A22.4, SP3, ZNF441, CHML, ZNF17, DNAJB14, NKTR, KLHL28, PRPF39, MAP3K2, TMEM168, HP1BP3, LNPEP, MAP4K3, GABPA, LATS1, TIA1, ARL5B, DHX15, RNF138, SPAG9, ZNF207, BIRC2,
MARCHF7, VPS54, ZNF224, ARHGAP12, TRAPPC8, LAMTOR3, PTBP2, SMARCAD1, SLC25A36, TOP2B, PEX1, CACUL1, FBXO11, IQCB1, ZZZ3, FAR1, VPS36, RBM27, DCLRE1A, LTN1, FMR1, PAN3, ETNK1, PIK3C2A, ZNF638,
TRPM7, ZNF655, UBXN7, ZNF235, HS2ST1, ZNF644, ZNF736, UBA5, MYSM1, ZNF776, SLC35A5, XPO1, CLK4, CHD1, AEBP2, ZNF721, TAS2R20, SLC25A40, RICTOR, NADK2, RFX3, E2F5, ZNF75D, KANSL1L, NHLRC3,
ORC2, NAA30, ZNF326, ELMOD2, PCMTD2, ODR4, CHUK, NUP54, RRAS2, CNOT6L, ZFAND4, DPY19L4, ZNF84, PDE7A, SCYL2, SMC6, CAND1, EFCAB7, DZIP3, PHC3, PCMTD1, LMBRD2, AKAP11, PTBP3, RBAK,
HECTD2, ATG5, BRWD1, OGT, MSL2, CRBN, TASOR, TRIM33, EIF4A2, CNOT6, XPO4, TMEM65, DENND11, ZNF334, THOC1, STXBP3, ZNF654, MIB1, ZMYM2, GPAM, ZNF28, MED13, FEZ2, MAP3K1, ZKSCAN1,
TENT2, SFPQ, RPRD1A, THAP12, ABCB10, ATF7IP, NUFIP2, RASA1, MED23, FAM111A, G3BP1, PGM3, PHF10, ZNF141, CD47, CARF, YOD1, PPP6R3, OPA1, TIGD7, DDX6, RC3H1, LRRC40, ZNG1A, PNRC2,
AQR, MTX3, APAF1, SLC35A1, ATF2, FBXL3, PDS5A, DCAF16, CHIC1, POLI, ZBTB11, TBC1D12, CNOT7, SMARCA5, ZNF354C, ANKDD1B, PRDM10, WSB1, RANBP6, KDM7A, CMTR2, C9orf72, ZNF678, HNRNPLL, PDCD6IP,
YES1, ZNF160, ZNF112, ICE2, DNA2, CBR4, DLG1, TOPBP1, CERT1, SRSF10, PDIK1L, G2E3, CD2AP, SHLD2, LRP6, NEDD1, HACE1, GPD2, ZNF181, ITCH, FAM117B, TMEM106B, MORC3, DOP1A, ZNF300,
RLF, SLC25A46, KLHL9, C1GALT1, TTC14, NSUN7, ZNF184, ZNF117, ZNF770, RAD21, EPC2, MFN1, ZNF443, WDR36, RMP64, ZNF107, STRN, ZBTB1, SLC25A24, APPL1, EPM2AIP1, ZNRF2, ZNF841, PGAP1, ZNF197
